L-Carnitine
Homo sapiens, Harmonizome dataset HMDB Metabolites of Enzymes

Link: http://www.hmdb.ca/metabolites/HMDB00062
Set type: metabolite
Association: protein-metabolite associations by manual literature curation
Measurement: association by literature curation

Genes (16):
SLC22A16, SLCO1B1, CES1, CPT2, CPT1C, SLC25A20, SLC25A29, SLC22A5, MPO, BBOX1, SLC22A4, XDH, CRAT, CPT1B, CROT, CPT1A
